OVMANA
Homo sapiens, Harmonizome dataset DepMap CRISPR Gene Dependency

Clear Cell Ovarian Cancer cell line (Cancer Dependency Map)

Link: https://depmap.org/portal/cell_line/ACH-000646
Set type: cell line
Association: gene-cell line associations by sensitivity of cell line to gene knockdown
Measurement: relative cell proliferation

Genes (1093):
BHLHE40, ALS2, HRNR, SLC27A4, IBSP, FGF18, FITM1, SAMD5, PCK1, TRAPPC10, PLEKHG3, EID2, HRH3, PTGIS, ITIH4, PDE4D, ZNF763, RANBP10, CLCN3, UPK3A, RAB8B, TLE1, HMX1, CDH26, ZFP92,
RTP3, MASP2, RHPN2, PROX2, GDI1, NUAK1, F10, CRYGN, FAM114A1, CPEB2, LRRC8D, HINT3, TINAGL1, LRP11, SLC17A7, MECOM, MAML2, GIMAP5, SLC27A1, SLC71A1, FRMD6, ITPKC, ARHGEF16, KLHL12, MKKS,
ADH1B, CXCL3, PIGP, ATP9B, NPY, SLC18A1, CFAP46, PKD2L1, ENTHD1, GABRP, INA, OPRL1, UQCC6, KCNK18, EFNB1, SLC2A4RG, DACT3, GLI2, CLIC4, RIMKLB, STOM, KCNN1, NID2, TK2, TVP23A,
KRT24, LAMA3, CRHR2, EEIG1, TRAPPC9, KLF13, SLC27A6, GRIN2A, ATF7IP, OR56B4, NR4A2, STX17, SCN2A, PLCXD2, PTPRN2, TAS2R60, HTR3E, LMCD1, AVPR1B, PEX5L, EGLN2, ARFIP2, NXF3, SLC25A35, ARMH4,
CDH1, DLX5, CD1C, KCNK5, SLC7A7, FAM89A, GRIK2, RBM38, GALNT14, SPATA22, NFKB2, PEX26, COX7A2L, TTN, CPXM2, LIN7B, MAGT1, PDZD2, CARMIL3, TM9SF1, DHRS4, HECA, GPR12, C1orf116, AKT2,
MORN5, POU6F1, ZNF134, CHD9, PPTC7, PEX5, GLOD4, TNRC6B, PRKCA, KIDINS220, RAB11FIP5, RASSF4, NKX2-3, KIF16B, ANGPTL7, ARRDC5, ZNF780B, PRKACA, ZNF337, PIK3R2, OSBPL9, NT5C, MGARP, VAX1, ARID1B,
CPT1B, HTR1F, PIGQ, TRMT61B, GSTA4, CTSF, GCC2, TPBGL, AARSD1, RMND5B, HERPUD2, ST8SIA2, RLN3, DAZL, PRAP1, CASP14, ITFG1, ERCC6L2, SYT11, CRIM1, SECISBP2L, SHCBP1, STX11, RCAN2, AVP,
IQCC, TGFBR3L, IL17B, ZGPAT, FUOM, TFAP2A, PLD5, CSNK1G1, PLEKHG5, CASS4, NFKBID, LAT2, FLT1, EPOR, LZIC, DNAJC16, FSCN1, CXCL12, LDAF1, AP1G2, GALNT13, IL6, SMIM2, ZKSCAN1, ESR2,
TBC1D25, RBFOX2, ADGRL3, RASSF5, SELENON, LMF1, AGMAT, NAGLU, HOXC5, FOSL2, ATP11B, ASH1L, IFIT1B, TRIM35, ZFP37, RNASE13, GCNT4, PAX4, TPPP3, CEBPB, FREM3, PRLHR, HLA-DQA1, ANKRD39, KRT77,
VSIG10L, PIGW, IVNS1ABP, B4GALT7, SLPI, SYCP3, FUT2, PREX2, SFXN5, SORBS3, BCAS4, ZDHHC20, STEAP3, ADNP, SLC44A2, ENPP1, ADRB1, ZNF324B, SPMAP2L, EMX1, B4GALT1, CIMIP2C, TMEM160, ULK3, NECAP2,
NCOA3, RHBDL1, TRPM2, HTT, ONECUT2, TCF19, PCOLCE2, SSH2, P2RX4, KRTAP10-5, FAHD2A, SIGLEC12, KRT25, SERPINB2, KRTAP5-6, CAMKK1, PRKAB2, AMER3, ITGA6, PRR7, EXD1, ATP10A, CFAP263, AKAP14, RASA3,
MUC5B, CTNND1, KCTD12, PATE1, CTNNA1, H1-0, ARHGAP23, ZYG11A, SULT2B1, CCK, TULP3, GNA15, BTN3A1, WDTC1, PPFIBP2, PAX8, CLCN7, MPV17L, KLLN, UBE4A, IL4R, ZNF550, ITGA5, DERL1, DLG5,
WDSUB1, ASB9, ZNF106, RAB32, JSRP1, C8orf48, XPR1, VEGFD, CCNE1, GBP1, ST6GALNAC2, SLC25A33, PCMTD2, MYADM, ZSCAN31, C14orf119, SLC13A1, GAGE12H, ADGRE2, ALDH1A3, SPG21, IFNGR2, CIB2, IFT70A, CDK5,
ZNF653, RHBDF2, HRG, NLRP5, CORO1B, FLRT2, UGT1A10, PRPH2, ANOS1, ARHGAP29, DNAJC1, KNG1, PIANP, ARRB2, COL13A1, VGLL4, C15orf61, ADAP2, SCP2, TGIF2LX, TLX3, WDR44, MZF1, PARD3, GREM2,
EIF4EBP3, CXCR4, SLC41A3, GDA, HTR3D, SYNGR1, SH3BP4, ATP5IF1, DLGAP3, TRIM68, HGH1, DEFB1, FAM209B, DAZAP2, PALM, TGIF1, B4GALNT1, TMT1A, DOP1A, SHE, OTOS, OR52N5, MACF1, FERD3L, ABCG4,
LFNG, ST8SIA5, ARFGAP2, ISX, ACR, CASP1, AMER2, SLC2A3, ARFGEF2, ATP10B, EML6, ST14, TBC1D22A, SLC29A4, COL16A1, ZDHHC18, GMPR, CEP72, LDHD, DUOXA2, CSTA, LSM14B, ITGB2, UEVLD, VWA7,
FETUB, LILRB2, MAPT, SGPP1, CPNE2, RNF44, LGALS14, CACNG7, CHST8, STKLD1, PRSS58, MBD6, SPAG6, TMEM50B, PARD6B, OR2H2, SPIC, HSBP1, HSPB9, SAMD4A, PKP1, TBC1D9, PEX6, ITGA3, PIGY,
MT3, ANKMY2, F8, ELL2, BACE1, OR7D4, CYTH2, DDRGK1, GPR27, LRIT3, BTN1A1, CLEC17A, MUC17, GZF1, SAXO6, ZNF436, NDST1, EPHA5, CLDN10, ALK, UBAP1L, ZZZ3, HS1BP3, IL36B, OR8A1,
TTLL11, CLEC4M, PRKAR2A, ADNP2, ENG, EXO5, PEX1, BOD1, CBY3, PADI2, BEND2, NARF, PTGES, TUBG2, IL18BP, SBSN, ITPR1, GPHN, GPX7, CORO1C, PPP1R37, ADCK5, ABCD1, USP53, ABCD4,
SLC6A5, CIDEA, MUC22, FBLN1, KLK8, PLXNA2, EBI3, ARMCX2, SORBS2, ECE1, PLXNA4, FASTKD4, PSG5, CIZ1, LRG1, C2orf78, RAB6B, ZNF652, CRHBP, PTGR2, RASAL3, TRIP12, AZU1, NSG2, GREB1,
PRKCZ, SLC10A7, ZNF787, PCDHGB6, CRB3, MAP2K7, DUSP16, CLPTM1, SERPINE2, MMEL1, DMRTA1, VPS8, DXO, LRP1B, CYP2D6, FIMP1, PTPN5, RAB11A, TNNI2, VASN, ZFAND5, SLC25A17, KCNK2, ACOT8, LTBP2,
SERTAD1, IRX6, MVB12B, CFAP107, LRSAM1, CRTC3, CHCHD7, DYNLT2, AP3B1, KLHL35, TDO2, TPM4, ARL4D, GPR151, SUSD2, ARV1, MYO15A, OR2S2, SPPL2C, ACKR4, MYPOP, OR6C70, TAPBPL, NAA60, CIDEC,
PLLP, CAPS, JPH4, LYST, ADGRE3, KLHDC1, LAMC2, TRIM54, EPS8L2, HIVEP1, VAMP7, TNFRSF11A, EGLN1, IGSF11, HAGH, ABHD16A, CCDC8, CCDC185, ZNF706, ACSM5, OR51A2, SNPH, OR2G3, CSAG1, GAS7,
KCTD2, HS3ST2, NCK2, CNBP, MMP19, PEX14, CRMP1, ZNF638, PLD2, ATN1, FAM20C, BMP3, PRRC2B, CERKL, TTC9, KRTAP13-4, CIB1, SCML2, CYP4F2, GIMAP4, RBM33, CCDC97, CCDC136, RAET1E, TRIM46,
DHRS7, TSNAXIP1, CYP2A13, TNFRSF1B, ITGAE, HRC, PWWP2B, ICMT, FNDC1, SYNE4, MIXL1, NR0B2, OR1N2, SLC18B1, HHATL, HSD17B11, TMEM214, DMRT1, G6PC1, DCTPP1, AADACL3, DBN1, SLC9A6, MPP3, CA13,
MACO1, OR5M9, ALDH4A1, LRRN2, HOXC10, MARK1, USP45, TMIGD3, ABCC4, ROBO3, MED15, TARBP1, ITPK1, CAMSAP3, H2AP, ATP6V0A1, EIF4G3, SIPA1L1, NFATC3, CETN1, MPP1, CAPSL, TMEM39B, SLC43A3, EMP1,
ATXN7L1, ABR, PTGES2, S100A6, VIT, MYH6, MAGEA12, H4C3, HNF1B, EML2, KCNMA1, GJD2, KDELR3, ZNF662, ANKRD28, APCDD1L, RABAC1, ZNF441, SCAF1, DCDC2B, TRIM47, FREM2, PGAM5, QTRT2, NLRC5,
TYR, TNRC6A, OR51A4, OR2F2, CCDC74B, CXCL14, DNAJB1, SLC25A48, KLHL41, AGXT2, CDKL1, NEIL1, GGN, BHMT2, GDPD5, ST3GAL1, ACTRT1, BRINP1, FMNL1, PTGER2, BRSK1, ACOX2, CDC25B, SCML1, PCDHA13,
CST2, DERL2, RUFY3, HACD1, TRMU, ZNF324, OOSP2, HNRNPA0, SLC25A43, DUSP26, PARD6A, TIAM1, FLYWCH1, SLC26A1, RAPGEF3, DPPA2, FAM229A, TRIR, ZFP69B, KIAA1143, FGF8, SNED1, PLEKHG6, SLC6A7, LCORL,
PIGC, SPATA19, OTOF, SFTA2, HOXC4, KRT34, UBE2E3, EEF1AKMT2, NAT8, HIP1, HOXC11, RDM1, ZNF587B, NDUFA5, ACHE, ADPGK, SPNS1, HYAL2, CEP131, SPHK1, IL7R, TMC3, DYNC2I1, DPYSL4, XPNPEP2,
CASP4, EVC2, BMF, CELF4, ACOT4, SLC5A1, RHBDL3, NCCRP1, ZNF672, IKZF5, TMEM61, TCAIM, ANXA9, GATAD2B, UCP3, EGR1, LKAAEAR1, GPR137C, EHBP1L1, HEPACAM, PLEKHF2, RXRG, TMEM43, CCL4, WDR87,
GPAA1, PXN, C1orf198, NKAPL, TRIM50, ZNF524, ZNF567, FER1L6, PLN, KLRB1, KRTAP26-1, CTRB2, RP1L1, PADI1, SOX17, HJV, ACVRL1, RRP8, RASGRF2, CDKN1B, B3GALT6, GSTO2, ZSCAN25, NRG2, ZNRF4,
RIPPLY3, BCL7B, ITM2B, ZNF8, IRX3, CSRP2, DYNLT2B, BMP7, BBS2, CACNB1, PRAM1, IFNL1, UBA7, SMG8, LYPLA1, BARX2, B3GNT6, ERBB2, CCDC160, CLPX, SOST, TEAD4, PLEKHA3, HDHD2, ZNF584,
ADAMTS15, DTX4, SLC12A9, ABHD11, WDR54, LARP1B, CLEC3B, ACOT6, RREB1, ZNF841, OTUD5, COQ8B, PGK2, TMEM140, CACNB2, EPHX2, KLHDC8B, C7orf33, ALOXE3, PGM2, LIN54, GABRA3, ZFP64, INPP5F, ART1,
G6PC3, CATSPER4, GPR143, C6orf141, ADAD2, HEATR4, EDRF1, TRIM8, SOWAHC, FIRRM, GMFG, PIGO, CREB3L3, POLH, CIITA, ATP11A, FMO1, GFRA4, STAT5A, H1-6, BSCL2, SIGLEC1, C3orf70, AK5, PABIR1,
PLBD2, CUZD1, TRIM9, SLC41A1, OR13C9, RILPL1, GBX2, GNGT1, VCF2, ZNF780A, KRT28, TMEM128, OR6P1, NBR1, GHRHR, SMIM21, SUOX, NTRK2, SMIM3, HOMEZ, KANK4, PTPN14, KLK11, ZNF726, POU5F2,
MIDEAS, RBM23, PLSCR1, VEGFA, SLC25A51, USP6, VAV2, TWSG1, FEZ1, PIGV, ARHGAP12, IFNLR1, UQCC1, GALNT16, CARD10, ZDHHC1, MLNR, CXXC4, EGLN3, GRIA4, NAA11, VPS4B, PRR4, ITM2A, ZNF350,
SYNDIG1L, CHRNA7, SPACA7, GPR180, ETV1, BPIFB1, CIROZ, GPR101, CDK14, ASPRV1, SMUG1, LGALS3BP, LMAN1L, ERBB3, TEX44, ONECUT1, VPS39, TMEM35A, SLC1A5, KLHL40, ME1, TRMT44, CD37, PSKH1, FGF20,
LHFPL7, FBN3, ADAT1, KIF13A, SNTB2, ADCYAP1R1, TMEM62, UQCC3, CRYAB, CBX5, SLC25A14, PHC1, CFAP97D1, LRRN4, ANKK1, TRIM17, APOA1, RDH13, SEL1L3, SFRP2, TAGLN, GNG8, FOXO3, SLC12A7, PEX19,
FZD2, CCDC117, SERINC1, HDHD3, TMEM86B, PCDHGB3, ZNF629, EEPD1, USP29, DTNBP1, ZNF79, XYLT2, RIPOR3, KLHDC4, AFP, CRAMP1, MZT2A, SETD6, ZNF777, SV2A, PGBDF, SLC27A5, GJB3, EXOC3L1, ALX1,
GRIN3A, ERF, USP30, CYP20A1, PRR32, STRIP2, ELOVL6, FRG2B, DMKN, MIEF1, TG, SSTR2, SMLR1, LIPN, RABGAP1L, UXS1, BFSP2, PGBD4, HSD11B2, MAGEC2, HUNK, R3HDM1, GRIN2C, PFKFB2, MYT1L,
OR6C75, ABCC10, PPDPF, TMEM14C, ZNF224, PLD6, TCEAL2, TPBG, CLEC2A, MICU3, JOSD2, KLHL17, GABARAPL1, JUND, MED13, CYTH3, NFATC2, TMEM268, DTHD1, NUDT2, GLIS1, FAM24B, CDON, UBAP2L, EPB41L3,
GFRA1, SLC9A8, ZMYND15, IL17C, SMG9, MMP9, KCNH1, RSPH9, GABRR1, H1-4, NRTN, IDUA, ZNF512B, DNAJC25, SYPL1, EPHB1, LGALS4, EPB41L4B, LDLRAD2, ARHGEF2, SLC16A9, NKX6-1, FAIM2, RALGAPA2, EPHB3,
RGL3, ATXN1L, TSSK1B, ADCY7, UBL7, SNAI1, VWDE, PPIP5K1, BPNT2, PLXDC1, MORN3, CNOT2, UBASH3A, MAMDC2, EFCAB12, CLIP2, ABLIM3, FARP2
